# glycine-gated chloride channel complex

Organism: Rattus norvegicus
Source: Gene Ontology annotations
Aspect: cellular component
Evidence codes: IEA electronic annotation; ISO sequence orthology; ISS sequence or structural similarity

A protein complex that forms a transmembrane channel through which chloride ions may pass in response to glycine binding to the channel complex or one of its constituent parts.

Genes annotated directly (3):
- Glra1 (glycine receptor, alpha 1): part of, ISO
- Glra3 (glycine receptor, alpha 3): part of, ISS; ISO
- Glrb (glycine receptor, beta): part of, ISS; IEA; ISO

Identifier: GO:0016935
Parent terms: is a chloride channel complex; is a plasma membrane protein complex
